Organism: Mus musculus
Source: miEAA, miRWalk GO mature

microRNAs (3):
- mmu-miR-181a-5p
- mmu-miR-26a-5p
- mmu-miR-9-5p

microRNA set: GO0016274 protein arginine n methyltransferase activity
